Organism: Homo sapiens
Source: Probes & Drugs

Targets (6):
- ALDH1A1 (aldehyde dehydrogenase 1 family member A1): biochemical pActivity 4.45
- HSD17B10 (hydroxysteroid 17-beta dehydrogenase 10): biochemical pActivity 4.45
- PPO1: biochemical pActivity 5.31
- PPO2: biochemical pActivity 5.31
- PPO3: biochemical pActivity 5.31
- PPO4: biochemical pActivity 5.31

Compound: ANTHRANILIC ACID
